Transcription factor: ZNF236 (zinc finger protein 236)
Species: Homo sapiens
Database: ChEA3 tissue library, hematopoietic
Content: genes co-expressed with the factor in samples of this tissue

Co-expressed genes (300):
ABC8-43014700C16.1, RPSAP32, CDCA4P1, COX6B1P2, LRRC37A15P, AC084219.2, NEK4, SERTM2, GS1-388B5.3, TAS2R9, LATS2, GOT2P3, RP11-378J18.10, RPSAP20, TRIM60P19, MTCYBP3, RPL5P24, HS3ST3B1, TAS2R15P, TEX261, NPAP1P6, GTF3AP2, RP13-685P2.7, NOX1, AHCYL2,
HIGD1AP12, MLECP1, RP11-151H2.1, RP11-671M22.4, NDUFB11P1, NPM1P29, RPS26P43, KRT8P46, AMBN, ZNF730, ARHGAP11A, XPO4, USP45, MYBPC2, CTD-3216D2.4, PTP4A1P5, CDCA4P2, BRWD1P3, RP11-782E2.2, RP11-95I19.2, RP11-350G24.2, AC092580.1, RP11-109F19.1, RP11-369G6.2, PIN1P1,
IL38, RHOT1P2, RP11-774G5.1, C11orf16, INMT-MINDY4, RP11-498M14.1, HSPE1P20, TAS2R64P, RP11-465K4.4, GAPDHP36, F2, TAS2R30, LL22NC03-84E4.13, RP11-348H3.2, PROX2, AMD1P3, RPUSD1, RP11-574E24.3, MTMR3, RP11-187E13.3, PABPC1P1, ZYG11AP1, RP11-437B10.1, RP11-402P6.12, RP11-381O7.3,
RARRES2P8, PANK4, NHLH2, PSMD7P1, TUBB3P2, RP3-455E7.1, RP11-59E19.3, RP11-157L3.3, RP5-1004I9.2, RP11-132E11.3, AP002530.2, RP5-1051D14.2, RP11-536C10.5, CBX3P5, RP11-251G23.2, VN1R51P, DUX4L4, OR7A1P, CTD-2528L19.4, RP11-91I11.1, CLIC6, VN1R65P, FMO5, OFD1P8Y, SEPTIN7P4,
SPIN2B, SYT15, AC009518.2, RP11-102M11.1, OR5D14, KAT6B, CFAP144P2, RP5-1097F14.1, REP15, KB-1907C4.2, TMEM201, RBMY2FP, GCSHP4, SERBP1P4, KRT27, SFR1, SPAG11B, AC019181.3, RP11-175P19.2, TCF12, RPL23AP90, GPX5, FOXB2, GOLGA2P5, ZNF736P7Y,
RANP7, NF1P12, LHPP, ETF1P3, IAH1, RP11-927P21.8, RP11-506H20.2, ATP5PBP4, RP11-751K21.1, SPRR1A, FRYL, CSPG4P3Y, H3C8, CSPG4P4Y, CUX2, RP11-77G22.2, DROSHA, RP11-397E7.1, RPL13AP17, CAPN13, KLK10, ZNF605, HNRNPKP5, CH17-5A7.1, RANBP3L,
CALM1P2, GPT2, RP11-294C11.3, EIF4A2P5, ADAT2, PSMA6P2, CEP164, C2orf69P1, NPL, WDR89, RHOT1, AC108938.3, VSX1, RP11-364M6.1, TRMO, OMG, MAPK4, RP11-158D2.1, KNL1, HYLS1, NUP43, AC124914.3, ST3GAL6, RP11-362F19.2, BTF3P6,
RP11-455G16.1, TPM3P9, NPTX1, BNIP3P41, XXBAC-BCX105D18.9, CNN2P3, WNT2B, TMEM51, TCF4, DDX5, SP4, TRIM17, NUTM2G, RPL26P3, RP11-927P21.7, RPL7P25, EIF3LP1, DNAJC14, C8G, RP11-539G18.1, LPIN2, RCBTB1, RNF113B, RPSAP26, VCX3B,
AC006960.5, CIAO2AP1, RPL6P29, ZNF850, RBMX2P5, RP11-123N4.4, RP3-431C21.1, RP11-118M12.1, SPAG11A, RNF19BPY, FUT9, OCLM, SMC3, RP11-585F1.6, AQP12A, OR5AP1P, RP11-270L13.1, RP4-785G19.2, OR2M7, SNRPCP6, SLC20A1P1, PRAMEF10, WDR49, RP11-272G22.1, RP11-93K22.7,
IGHVIII-67-2, USP9YP27, CT476828.1, CT476828.10, CT476828.12, CT476828.13, CT476828.14, CT476828.16, CT476828.17, CT476828.18, CT476828.19, CT476828.2, CT476828.23, CT476828.24, CT476828.25, CT476828.3, CT476828.4, CT476828.6, CT476828.9, VN1R92P, AC006133.7, SPANXN3, AC069213.4, FSHB, CYCSP8,
TUBB8P5, CPXCR1, OR10J7P, PGAM1P9, ASCL3, HDAC6, CTD-2302E22.1, RPL36AP35, CST11, SSU72L4, DNTT, RP11-201O14.2, RP11-56P9.8, RAB28P3, CLSPN, RPL31P15, RPS8P10, AC138969.4, RP11-762I7.5, LMAN1L, RP11-402G3.3, TNRC6A, DPP3P1, DUX4L8, ARMH4,
MTND4P31, RP11-7G12.2, CCDC43, MTHFR, EEF1A1P40, PNLIP, VN1R34P, EID2, RP13-26D14.2, CCDC88A, ZDBF2, CA15P2, LRIF1, ADAM3B, VCPKMT, FAM86B3P, RP11-795A2.3, H2AB3, SOX3, ZEB2, ENAM, RP11-305A4.5, DBX2, AC069542.1, AL662852.1
